basal dendrite (GO:0097441)
Homo sapiens, miEAA, GO Annotations indirect mature

microRNAs (141):
- hsa-miR-892b
- hsa-miR-302e
- hsa-miR-92b-3p
- hsa-miR-7157-5p
- hsa-miR-519c-3p
- hsa-miR-519a-3p
- hsa-miR-298
- hsa-miR-3926
- hsa-miR-520b-3p
- hsa-miR-562
- hsa-miR-590-3p
- hsa-miR-548aj-5p
- hsa-miR-3148
- hsa-miR-371b-5p
- hsa-miR-411-5p
- hsa-miR-557
- hsa-miR-548f-5p
- hsa-miR-132-3p
- hsa-miR-548s
- hsa-miR-450b-5p
- hsa-miR-193b-3p
- hsa-miR-7154-5p
- hsa-miR-33b-5p
- hsa-miR-888-5p
- hsa-miR-4516
- hsa-miR-4434
- hsa-miR-370-5p
- hsa-miR-125a-5p
- hsa-miR-421
- hsa-miR-2682-3p
- hsa-miR-433-3p
- hsa-miR-302a-3p
- hsa-miR-493-3p
- hsa-miR-140-3p
- hsa-miR-199a-3p
- hsa-miR-193a-3p
- hsa-miR-507
- hsa-miR-26a-5p
- hsa-miR-548g-5p
- hsa-miR-4531
- hsa-miR-4524b-5p
- hsa-miR-6867-5p
- hsa-miR-3662
- hsa-miR-877-5p
- hsa-miR-363-3p
- hsa-miR-382-3p
- hsa-miR-27a-3p
- hsa-miR-10a-5p
- hsa-miR-30b-5p
- hsa-miR-214-3p
- hsa-miR-4499
- hsa-miR-130a-5p
- hsa-miR-4775
- hsa-miR-4465
- hsa-miR-520c-3p
- hsa-miR-574-5p
- hsa-miR-1277-5p
- hsa-miR-374b-3p
- hsa-miR-302c-3p
- hsa-miR-7112-3p
- hsa-miR-3650
- hsa-miR-26b-5p
- hsa-miR-1468-3p
- hsa-miR-455-3p
- hsa-miR-154-3p
- hsa-miR-3680-3p
- hsa-miR-30a-5p
- hsa-miR-3190-5p
- hsa-miR-6770-5p
- hsa-miR-519b-3p
- hsa-miR-4325
- hsa-miR-32-5p
- hsa-miR-6124
- hsa-miR-373-5p
- hsa-miR-34a-5p
- hsa-miR-513a-5p
- hsa-miR-487a-3p
- hsa-miR-7-5p
- hsa-miR-3163
- hsa-miR-25-3p
- hsa-miR-520d-3p
- hsa-miR-5703
- hsa-miR-664a-3p
- hsa-miR-217-5p
- hsa-miR-372-3p
- hsa-miR-3688-3p
- hsa-miR-33a-5p
- hsa-miR-3911
- hsa-miR-4524a-5p
- hsa-miR-151a-3p
- hsa-miR-27b-3p
- hsa-miR-641
- hsa-miR-5697
- hsa-miR-6781-3p
- hsa-miR-520e-3p
- hsa-miR-616-5p
- hsa-miR-373-3p
- hsa-miR-4760-3p
- hsa-miR-302b-3p
- hsa-miR-203a-3p
- hsa-miR-30e-5p
- hsa-miR-510-3p
- hsa-miR-548x-5p
- hsa-miR-335-5p
- hsa-miR-7847-3p
- hsa-miR-4282
- hsa-miR-4719
- hsa-miR-8060
- hsa-miR-6077
- hsa-miR-23c
- hsa-miR-222-3p
- hsa-miR-380-3p
- hsa-miR-9-5p
- hsa-miR-367-3p
- hsa-miR-548aw
- hsa-miR-644a
- hsa-miR-4463
- hsa-miR-496
- hsa-miR-4480
- hsa-miR-520a-3p
- hsa-miR-3617-5p
- hsa-miR-4711-5p
- hsa-miR-4310
- hsa-miR-8064
- hsa-miR-23a-3p
- hsa-miR-4795-3p
- hsa-miR-92a-3p
- hsa-miR-3974
- hsa-miR-497-3p
- hsa-miR-23b-3p
- hsa-miR-6807-3p
- hsa-miR-30c-5p
- hsa-miR-7703
- hsa-miR-1193
- hsa-miR-3613-3p
- hsa-miR-147a
- hsa-miR-30d-5p
- hsa-miR-302d-3p
- hsa-miR-1297
- hsa-miR-4280
- hsa-miR-126-5p
